ZNF785 (zinc finger protein 785)
Homo sapiens, ChEA3 tissue library, upper GI

Content: genes co-expressed with the factor in samples of this tissue

Co-expressed genes (300):
CACNG8, ZNF605, INHCAP, ZNF154, IL21R, CH17-13I23.3, AQP11, ZNF114, KCNJ13, AC073135.8, CICP6, TPTEP1, TMC7, ARHGEF38, PABPC1P11, AC093642.5, CD96, METTL2B, CH17-472G23.2, KRTAP5-11, PARGP1, LIMD1, ZNF793, SEC14L6, NPHP3,
PLA2G15, ZNF497, NDUFA9P1, SRARP, C15orf40, DGAT2, MPV17L, NOP56P2, FAM221A, CHN2, RAX2, RADX, AGBL1, ALDH8A1, LAX1, NUDT3, MKRN3, ZNF701, THSD1, SLC2A5, IKZF3, LIMS2, C2orf92, ABCA9, CHFR,
ZNF37BP, RHD, ST7, EYS, SNAPC1, CYP3A43, MOSPD2, ANKRD62, UGT2B10, ZNF550, RPL23AP53, DLC1, UPK1A, PIK3R6, MAPDA, STARD5, WHAMMP3, ZNF347, ADAT2, CSPG4P12, ZNF248, RP11-341N2.5, ZNF529, PROSER3, TBC1D29P,
SVIL2P, ZNF440, LINC01347, NAAA, APCS, ADSL, FCRL2, ZNF382, PKD2L2, ERCC8, ADGRG3, FBXL13, CTD-2547L16.3, RP11-286N22.8, CH17-164J11.1, LILRA2, RPL41P2, FTCDNL1, RP11-47G4.1, LAMTOR5P1, HCN1, CTD-2533K21.1, SLC27A5, AC000095.12, RPS4XP7,
CDKL5, XAF1, UBE2Q2, CCDC180, UCHL3, TPH2, GFOD3P, NFATC3, TRIM69, SUZ12P1, ZNF766, C4BPA, POLN, PSPN, COLEC12, ZNF891, ACOT11, SHISAL2A, RP11-515E23.1, RPL7P53, KSR1, SLC5A10, ZNF589, ZNF705A, VN2R3P,
CROCCP3, RP4-614O4.11, ZNF512, RP3-522D1.2, FAM86GP, VDAC1P8, TDH, RASA4, PRICKLE1, FBXL20, MTRF1L, PRR27, RP4-728D4.3, ZNF471, GSDMA, NUDCD1, ZNF783, AP005901.1, ELK3, GRIN3B, IDO2, AC009237.8, ATP8B3, FRMPD4, LEF1,
RPS21P4, TMEM247, RPS7P15, ZFP90, SYT12, SMURF2P1, SLC35E3, VPS11, RPS10P28, RNF175, MRPL22, FXYD2, SNCAIP, MYADM, KNG1, SSPOP, DAPK2, RPL23AP55, POLR1HASP, DNAL1, ZNF556, FCAR, PLEKHG2, IQANK1, ZC3H12D,
ABCB7, GTF2IP11, ZNF544, NTN5, CHMP4A, CCDC197, RP11-605P22.1, TAOK1, STRIP1, RP11-244E17.1, RP11-574K11.31, LA16C-306E5.2, TNFRSF9, PFN1P3, ADRB3, DNAJC16, RASGEF1B, CHCHD5, METTL8, SMIM35, INPP5B, DDHD1, STX17, RP11-177B4.1, FGF18,
RP3-403A15.1, NXPE3, ZNF714, TOGARAM1, BOLL, ZNF761, PARP15, SHISA6, UBL5, GPR82, CARHSP1, ABI3BP, ANO5, ZDHHC17, CD99P1, FAM151A, RPSAP65, AC087499.9, FXYD6-FXYD2, ABHD16A, TARS3, PHLPP2, HLA-J, AASS, RP11-153I24.5,
RPL3P5, TLR10, DAW1, PEX3, DTWD1, GOT1L1, RP11-265D19.6, ZCCHC4, ZNF583, RP11-727A23.1, OPRD1, AC110926.4, TAT, PRAC2, AP002962.1, RP4-803A2.2, LRRC74B, RP11-553K23.2, CTB-161M19.2, PLSCR2, AC016909.2, GS1-600G8.4, MAP4K2, LRRC37BP1, RTF1,
SEC22B, MIEF2, WDR55, RP11-451G4.2, CCDC179, RP11-1023L17.1, FAM238A, AC243587.1, HMGN2P5, SKA1, AF001550.9, AC098826.5, RPS11P7, PPP1R35, RP11-568K15.1, HOXA7, IPO5P1, CTC-312O10.2, TMEM39A, GALNT11, AC005722.4, YTHDF3, GPATCH2L, ZNF267, ABRAXAS1,
RP11-477G18.2, FAM90A24, RP11-291L22.9, RP11-211G3.2, OR6F1, MMUT, DDX51, SCAMP1, TOGARAM2, CA3, RPL23AP34, MYOM3, TTC7B, RP6-24A23.6, C3orf85, CPT1C, NMNAT1, ALG9, CCND2P1, RP11-678L1.1, CTD-2245F17.3, RP11-440I14.4, OR8B10P, RP11-184J23.2, RPS10
